# cellular response to toxic substance

Organism: Caenorhabditis elegans
Source: Gene Ontology annotations
Aspect: biological process
Evidence codes: IMP mutant phenotype

Any process that results in a change in state or activity of a cell (in terms of movement, secretion, enzyme production, gene expression, etc.) as a result of a toxic stimulus.

Genes annotated directly (6):
- atg-18 (Autophagy-related protein 18): involved in, IMP PMID:27875098
- hlh-30 (Helix-loop-helix protein 30): involved in, IMP PMID:27875098
- kgb-1 (GLH-binding kinase 1): involved in, IMP (has input UniProtKB:R4I3J1) PMID:21408619
- lgg-1 (Protein lgg-1): involved in, IMP PMID:27875098
- lgg-2 (Protein lgg;Protein lgg-2): involved in, IMP PMID:27875098
- lgg-3 (Ubiquitin-like protein atg-12): involved in, IMP PMID:27875098

Further genes annotated to more specific terms (59):
- adh-5 (Alcohol dehydrogenase class-3)
- bli-3 (Dual oxidase 1)
- C02D5.4 (Glutathione S-transferase omega)
- C46A5.4 (Peroxidase)
- ctl-1 (Catalase-2)
- ctl-2 (Peroxisomal catalase 1)
- ctl-3 (Catalase)
- djr-1.1 (Glutathione-independent glyoxalase DJR-1.1)
- djr-1.2 (Glutathione-independent glyoxalase DJR-1.2)
- dld-1 (Dihydrolipoyl dehydrogenase, mitochondrial)
- duox-2 (NAD(P)H oxidase (H2O2-forming))
- gpx-1 (Glutathione peroxidase 1)
- gpx-2 (Glutathione peroxidase;Glutathione peroxidase 2)
- gpx-3 (Glutathione peroxidase 3)
- gpx-4 (Glutathione peroxidase)
- gpx-5 (Glutathione peroxidase)
- gpx-6 (Glutathione peroxidase)
- gpx-7 (Glutathione peroxidase)
- gsr-1 (Glutathione reductase, mitochondrial)
- gst-1 (Glutathione S-transferase P)
- gst-20 (glutathione transferase)
- gst-36 (putative glutathione S-transferase gst-36)
- gst-44 (Glutathione S-transferase omega)
- gst-6 (putative glutathione S-transferase 6)
- gstk-1 (Glutathione S-transferase kappa 1)
- gstk-2 (Glutathione s-transferase kappa 2)
- gsto-1 (Glutathione transferase omega-1)
- gsto-2 (putative glutathione transferase omega-2)
- gsto-3 (GST N-terminal domain-containing protein;Glutathione-dependent dehydroascorbate reductase)
- hmt-1 (Heavy metal tolerance factor 1)
- hpx-2 (Heme peroxidase 2 light chain)
- K10B4.1 (Peroxidase)
- mlt-7 (Peroxidase mlt-7 light chain)
- pcs-1 (Glutathione gamma-glutamylcysteinyltransferase)
- prdx-2 (Peroxiredoxin prdx-2)
- prdx-3 (putative peroxiredoxin prdx-3)
- prdx-6 (Thioredoxin domain-containing protein)
- pxn-1 (Peroxidasin homolog pxn-1)
- pxn-2 (Peroxidasin homolog pxn-2)
- R08F11.7 (Peroxidase)
- R53.5 (Peroxiredoxin-like 2A)
- selt-1.1 (Thioredoxin reductase-like selenoprotein T homolog selt-1.1)
- selt-1.2 (Thioredoxin reductase-like selenoprotein T homolog selt-1.2)
- skn-1 (BZIP domain-containing protein;Protein skinhead-1)
- skpo-1 (Peroxidase skpo-1)
- skpo-2 (peroxidase)
- skpo-3 (peroxidase)
- sod-1 (Superoxide dismutase)
- sod-2 (Superoxide dismutase)
- sod-3 (Superoxide dismutase)
- sod-4 (Extracellular superoxide dismutase;Superoxide dismutase)
- sod-5 (Superoxide dismutase)
- T06D8.10 (Peroxidase)
- T07E3.3 (DSBA-like thioredoxin domain-containing protein)
- trxr-1 (Thioredoxin reductase 1;thioredoxin-disulfide reductase)
- trxr-2 (putative glutathione reductase 2)
- wdr-23 (DDB1- and CUL4-associated factor 11 homolog)
- Y17G7B.3 (hydroxyacylglutathione hydrolase)
- Y48G10A.1 (S-formylglutathione hydrolase)

Identifier: GO:0097237
Parent terms: is a response to toxic substance; is a cellular response to chemical stimulus
Child terms with annotated genes: cellular detoxification (59)
